ATN1
Homo sapiens, Harmonizome dataset Pathway Commons Protein-Protein Interactions

atrophin 1. Dentatorubral pallidoluysian atrophy (DRPLA) is a rare neurodegenerative disorder characterized by cerebellar ataxia, myoclonic epilepsy, choreoathetosis, and dementia. The disorder is related to the expansion from 7-23 copies to 49-75 copies of a trinucleotide repeat (CAG/CAA) within this gene. The encoded protein includes a serine repeat and a region of alternating acidic and basic amino acids, as well as the variable glutamine repeat. Alternative splicing results in two transcripts variants that encode the same protein. [provided by RefSeq, Feb 2010] (NCBI Entrez Gene Database, 1822)

Link: http://www.ncbi.nlm.nih.gov/gene/1822
Set type: interacting protein
Association: protein-protein associations from low-throughput or high-throughput protein-protein interaction data
Measurement: association by data aggregation

Genes (106):
LRP2, WWP2, GAPDH, RBPMS, MAGI1, RBM10, BAIAP2, PDCD6IP, CASP7, GIGYF2, ECM1, MAPK8, MAGI2, CHRD, PSME3, USP54, PLEKHA5, ZSWIM8, PRRC2B, SIAH2, RCHY1, CASP1, RUNX1T1, LENG8, KRT31,
RHOXF2, CPAP, PSMA3, STXBP4, MBP, CTNND2, MAPK10, NOC2L, DMPK, CACNB1, ZNF862, SLIT1, NELL2, TLE5, RERE, KAT6A, KAT6B, ARF3, CBFA2T3, WWOX, GRN, PFKL, TERF1, KAT7, ALG13,
MAP7D1, ITCH, CASP3, UBC, FBLN5, SSPOP, WWP1, JAG2, DVL1, TEP1, VIM, LYST, BAG6, RNF115, WDR5, PCSK5, CASP8, SYVN1, FBLN1, RBFOX1, CRIP2, HINFP, NCK2, SIAH1, TERF2,
LTBP4, PLSCR1, MEGF8, MEGF11, KRTAP4-12, NELL1, EFEMP2, RBFOX2, NR2E1, ZMYND8, GIGYF1, HSPG2, EFEMP1, LTBP1, TLE1, FBLN2, SPAG5, PRRC2A, PROP1, RAD54L2, DVL2, CBFA2T2, EWSR1, MDFI, ZNF608,
TRIP6, GCC1, MEGF6, AGRN, ATRX, RNF31
